# MP_DECREASED_ADRENOCORTICOTROPIN_LEVEL

Organism: Mus musculus
Source: MSigDB 2026.2.Mm, Mammalian Phenotype Ontology

decreased concentration of adrenocorticotropic hormone

Members (19):
Avpr1b, Cpe, Ddx20, Gnrh1, Insm1, Lhx3, Lif, Nr3c1, Ntrk2, Pax6, Pcsk1, Pde8b, Phf6, Pomc, Pou1f1, Ptger1, Ptger3, Sox2, Tbx19

Exact source: MP:0005128
